# GO0019363 pyridine nucleotide biosynthetic process

Organism: Mus musculus
Source: miEAA, miRWalk GO mature

microRNAs (1):
- mmu-miR-149-5p
